Transcription factor: Nr1h4 (nuclear receptor subfamily 1, group H, member 4)
Species: Mus musculus
Database: DoRothEA, low-confidence levels D and E
Confidence scale: A (highest, curated) to E (lowest, predicted from motifs or co-expression)

Confidence D, negative mode of regulation (3):
- Abcc4 (ATP-binding cassette, sub-family C member 4)
- Cyp7a1 (cytochrome P450, family 7, subfamily a, polypeptide 1)
- Edn1 (endothelin 1)

Confidence D, positive mode of regulation (16):
Rela, Abcb11, Ins1, Scarb1, Klf11, Nfkb1, Fabp6, Stk11, Dcn, Nr0b2, Fgf15, Pltp, Nr1i2, Abcb4, Ins2, Vegfa
